CATSPER1 (Homo sapiens): relations recorded in curated interaction databases

CATSPER1 interacts with ABLIM3 (IntAct/BioGRID) [PMID 32296183]; ADAMTSL4 (IntAct/BioGRID/HPRD) [PMID 16189514, 32296183]; AGR2 (IntAct/BioGRID) [PMID 25416956, 32296183]; AGR3 (IntAct/BioGRID) [PMID 32296183]; AJUBA (IntAct/BioGRID) [PMID 32296183]; AKAP8L (IntAct/BioGRID) [PMID 32296183]; APOA2 (IntAct/BioGRID) [PMID 25416956, 29892012, 32296183]; ARID5A (IntAct/BioGRID) [PMID 32296183]; BEGAIN (IntAct/BioGRID/HPRD) [PMID 16189514]; C11orf16 (BioGRID) [PMID 32296183]; CACNA1I (IntAct) [PMID 16740636]; CARD10 (IntAct/BioGRID) [PMID 32296183]; CDPF1 (IntAct/BioGRID) [PMID 32296183]; CFAP68 (IntAct/BioGRID) [PMID 32296183]; CHIC2 (IntAct/BioGRID/HPRD) [PMID 16189514, 32296183]; CHRD (IntAct/BioGRID) [PMID 25416956]; CPSF7 (IntAct/BioGRID) [PMID 32296183]; CTBP2 (IntAct/BioGRID) [PMID 32296183]; CYSRT1 (IntAct/BioGRID) [PMID 32296183]; EFEMP2 (IntAct/BioGRID/HPRD) [PMID 16189514]; EMD (IntAct/BioGRID) [PMID 25416956, 25910212, 32296183]; EYA2 (IntAct/BioGRID) [PMID 32296183]; FHL5 (IntAct/BioGRID) [PMID 32296183]; FRS3 (IntAct/BioGRID) [PMID 32296183]; FST (IntAct/BioGRID) [PMID 32296183].
CATSPER1 interacts with GLI1 (IntAct/BioGRID) [PMID 32296183]; HNF4A (BIND) [PMID 14988562]; HNRNPH1 (IntAct/BioGRID) [PMID 32296183]; HOXA1 (IntAct/BioGRID) [PMID 32296183]; IKZF3 (IntAct/BioGRID) [PMID 32296183]; KHDRBS2 (IntAct/BioGRID) [PMID 25416956, 32296183]; KPRP (IntAct/BioGRID) [PMID 32296183]; KRT31 (IntAct/BioGRID) [PMID 32296183]; KRTAP1-1 (IntAct/BioGRID) [PMID 32296183]; KRTAP1-3 (IntAct/BioGRID) [PMID 32296183]; KRTAP1-5 (IntAct/BioGRID) [PMID 32296183]; KRTAP10-1 (BioGRID) [PMID 25416956, 32296183]; KRTAP10-10 (IntAct/BioGRID) [PMID 32296183]; KRTAP10-11 (IntAct/BioGRID) [PMID 25416956, 32296183]; KRTAP10-3 (BioGRID) [PMID 25416956]; KRTAP10-4 (IntAct/BioGRID) [PMID 32296183]; KRTAP10-5 (IntAct/BioGRID) [PMID 32296183]; KRTAP10-8 (IntAct/BioGRID) [PMID 25416956, 32296183]; KRTAP10-9 (IntAct/BioGRID) [PMID 25416956, 32296183]; KRTAP12-1 (IntAct/BioGRID) [PMID 32296183]; KRTAP12-2 (IntAct/BioGRID) [PMID 32296183]; KRTAP12-3 (IntAct/BioGRID) [PMID 32296183]; KRTAP17-1 (IntAct/BioGRID) [PMID 32296183]; KRTAP19-5 (IntAct/BioGRID) [PMID 32296183]; KRTAP19-6 (IntAct/BioGRID) [PMID 32296183].
CATSPER1 interacts with KRTAP19-7 (IntAct/BioGRID) [PMID 32296183]; KRTAP2-3 (BioGRID) [PMID 32296183]; KRTAP2-4 (IntAct/BioGRID) [PMID 32296183]; KRTAP3-2 (IntAct/BioGRID) [PMID 32296183]; KRTAP4-1 (IntAct/BioGRID) [PMID 32296183]; KRTAP4-11 (IntAct/BioGRID) [PMID 25416956, 32296183]; KRTAP4-12 (IntAct/BioGRID/HPRD) [PMID 16189514, 25416956, 32296183]; KRTAP4-2 (IntAct/BioGRID) [PMID 32296183]; KRTAP4-4 (IntAct/BioGRID) [PMID 32296183]; KRTAP4-7 (IntAct/BioGRID) [PMID 25416956]; KRTAP5-11 (IntAct/BioGRID) [PMID 32296183]; KRTAP5-3 (IntAct/BioGRID) [PMID 32296183]; KRTAP5-4 (IntAct/BioGRID) [PMID 32296183]; KRTAP5-6 (IntAct/BioGRID) [PMID 25416956, 32296183]; KRTAP5-9 (IntAct/BioGRID) [PMID 25416956, 32296183]; KRTAP6-1 (IntAct/BioGRID) [PMID 32296183]; KRTAP6-2 (IntAct/BioGRID) [PMID 32296183]; KRTAP9-2 (IntAct/BioGRID) [PMID 25416956, 32296183]; KRTAP9-3 (IntAct/BioGRID) [PMID 32296183]; KRTAP9-4 (IntAct/BioGRID) [PMID 25416956]; KRTAP9-8 (IntAct/BioGRID) [PMID 32296183]; LASP1 (IntAct/BioGRID) [PMID 32296183]; LCE1D (IntAct/BioGRID) [PMID 32296183]; LCE1E (IntAct/BioGRID) [PMID 32296183]; LCE1F (IntAct/BioGRID) [PMID 32296183].
CATSPER1 interacts with LCE2C (IntAct/BioGRID) [PMID 32296183]; LIMS1 (IntAct/BioGRID) [PMID 32296183]; LZTS2 (IntAct/BioGRID) [PMID 32296183]; MDFI (IntAct/BioGRID/HPRD) [PMID 16189514, 32296183]; MTUS2 (IntAct/BioGRID) [PMID 25416956, 31515488]; MYCL (IntAct/BioGRID) [PMID 32296183]; NBPF19 (BioGRID) [PMID 32296183]; NOTCH2NLA (IntAct/BioGRID) [PMID 25416956, 31515488, 32296183]; NOTCH2NLC (IntAct) [PMID 32296183]; PAK5 (IntAct/BioGRID) [PMID 32296183]; PDLIM7 (IntAct/BioGRID) [PMID 32296183]; PLA2G10 (IntAct/BioGRID) [PMID 32296183]; PLAGL2 (IntAct/BioGRID) [PMID 32296183]; PLSCR1 (IntAct/BioGRID) [PMID 25416956]; PLSCR3 (IntAct/BioGRID) [PMID 25416956, 32296183]; PMF1 (IntAct/BioGRID) [PMID 32296183]; PTPN21 (IntAct/BioGRID) [PMID 32296183]; RFX6 (IntAct/BioGRID) [PMID 25416956, 32296183]; RGS19 (IntAct/BioGRID) [PMID 32296183]; RGS20 (IntAct/BioGRID) [PMID 21516116, 25416956, 32296183]; RIMBP3 (IntAct/BioGRID) [PMID 25416956]; RSPO2 (IntAct/BioGRID) [PMID 32296183]; SAXO4 (IntAct/BioGRID) [PMID 32296183]; SCRG1 (IntAct/BioGRID) [PMID 25416956]; SIVA1 (IntAct/BioGRID) [PMID 32296183].
CATSPER1 interacts with SORBS3 (IntAct/BioGRID) [PMID 32296183]; SPMIP6 (IntAct/BioGRID) [PMID 32296183]; SPRY2 (IntAct/BioGRID) [PMID 25416956, 32296183]; SPRY3 (IntAct/BioGRID) [PMID 32296183]; SSC4D (BioGRID) [PMID 32296183]; TGFB1 (IntAct/BioGRID) [PMID 32296183]; TNS2 (IntAct/BioGRID) [PMID 32296183]; TRAF2 (IntAct/BioGRID) [PMID 25416956]; TRIM27 (IntAct/BioGRID) [PMID 32296183]; TRIM42 (IntAct/BioGRID) [PMID 32296183]; TRIM8 (IntAct/BioGRID) [PMID 32296183]; TRIP6 (IntAct/BioGRID/HPRD) [PMID 16189514, 25416956, 32296183]; TSPAN4 (IntAct/BioGRID) [PMID 32296183]; VWC2 (IntAct/BioGRID) [PMID 32296183]; ZBTB42 (IntAct/BioGRID) [PMID 32296183]; ZIM2 (IntAct/BioGRID) [PMID 32296183]; ZNF688 (IntAct/BioGRID) [PMID 32296183]; ZNF774 (IntAct/BioGRID) [PMID 32296183]; ZNF785 (BioGRID) [PMID 32296183]; ZNF837 (IntAct/BioGRID) [PMID 32296183].